Organism: Homo sapiens
Source: Enrichr library Rummagene signatures
Set type: gene sets mined from supplementary tables of open-access papers
Resource: https://rummagene.com/

Labelled up (31):
ALOX5, ATP10D, CALM1, CITED2, CREG1, CSRP1, GAS6, GM2A, GNAI2, GSN, HBB, HBD, IER5, IMPA2, MAN1A1, MGST3, NAGK, NDUFV1, PHKG2, PLA2G15, POP5, PRKACA, RAB11FIP1, RGS2, SH3GLB2,
SLC46A3, SPINT2, SPTAN1, SRGN, STAB1, ZFP36

Gene list: PMC8438179-DataSheet2.xlsx-TSA Up NeuroCoV Vs IIH DCMeta-Unnamed 1
Study: PMC8438179
